Fibronectin (FN1)
Therapeutic Target Database, clinical trial target

Gene: FN1
Synonyms: FN; Cold-insoluble globulin; CIG
Class: Fibronectin protein
Function: Fibronectins bind cell surfaces and various compounds including collagen, fibrin, heparin, DNA, and actin. Fibronectins are involved in cell adhesion, cell motility, opsonization, wound healing, and maintenance of cell shape. Involved in osteoblast compaction through the fibronectin fibrillogenesis cell-mediated matrix assembly process, essential for osteoblast mineralization. Participates in the regulation of type I collagen deposition by osteoblasts.

Drugs by highest clinical status
Approved: Ocriplasmin (inhibitor)
Phase 2: L19-TNF-alpha
